Organism: Homo sapiens
Source: Probes & Drugs

Targets (4):
- PDK2 (pyruvate dehydrogenase kinase 2): biochemical pActivity 7.51
- PDK1 (pyruvate dehydrogenase kinase 1): biochemical pActivity 7.51
- PDK3 (pyruvate dehydrogenase kinase 3): biochemical pActivity 7.51
- PDK4 (pyruvate dehydrogenase kinase 4): biochemical pActivity 7.51

Compound: PD004284
